# Concussion

Organism: Homo sapiens
Source: Enrichr library PheWeb 2019
Set type: genes mapped to variants associated with a trait
Resource: http://pheweb.sph.umich.edu/

Genes (16):
- DCLK2 (doublecortin like kinase 2)
- DLL1 (delta like canonical Notch ligand 1)
- COMMD6 (COMM domain containing 6)
- CREBBP (CREB binding lysine acetyltransferase)
- KIF26B (kinesin family member 26B)
- DMRT2 (doublesex and mab-3 related transcription factor 2)
- ADCY9 (adenylate cyclase 9)
- PPIE (peptidylprolyl isomerase E)
- CDH9 (cadherin 9)
- ZCCHC7 (zinc finger CCHC-type containing 7)
- L3MBTL4 (L3MBTL histone methyl-lysine binding protein 4)
- ROBO1 (roundabout guidance receptor 1)
- BMP8B (bone morphogenetic protein 8b)
- PAX5 (paired box 5)
- UCHL3 (ubiquitin C-terminal hydrolase L3)
- RFPL4B (ret finger protein like 4B)
